# prostaglandin transport

Organism: Canis lupus familiaris
Source: Gene Ontology annotations
Aspect: biological process
Evidence codes: IBA biological aspect of ancestor; IEA electronic annotation

The directed movement of prostaglandins into, out of or within a cell, or between cells, by means of some agent such as a transporter or pore.

Genes annotated directly (1):
- SLCO3A1 (solute carrier organic anion transporter family member 3A1): involved in, IBA; IEA

Genes annotated directly: involved in, IEA (6):
- SLC22A11 (solute carrier family 22 member 11)
- SLCO4A1 (solute carrier organic anion transporter family member 4A1)
- SLC22A2 (solute carrier family 22 member 2)
- SLC22A1 (solute carrier family 22 member 1)
- SLC22A6 (solute carrier family 22 member 6)
- SLCO2A1 (solute carrier organic anion transporter family member 2A1)

Further genes annotated to more specific terms (2):
- LEP (leptin)
- NOS2 (nitric oxide synthase 2)

Identifier: GO:0015732
Parent terms: is a fatty acid transport; is a icosanoid transport
Child terms with annotated genes: prostaglandin secretion (2)
